# SxnDiff

Organism: Homo sapiens
Source: Enrichr library Enrichr Users Contributed Lists 2020
Set type: gene lists contributed by users
Resource: https://maayanlab.cloud/Enrichr

Genes (187):
SNRNP25, ARL13B, PROS1, ARF5, CD320, SHISA5, TMEM126A, PYGO2, KANK2, KLK8, RNF39, AK3, ZNF703, TONSL, ARID4B, QDPR, PABPC1, RAP1A, NAA50, EIF4G2, HNRNPH2, SRP54, UNC45A, VPS25, FBXO3,
ZNF142, MPC2, TDG, CXCL3, HSD17B1, COQ4, APLP2, CHRNA3, PINX1, CSRP1, TNS4, LAPTM5, KRTCAP3, WDR6, TMEM14C, ATP6V1H, PROB1, PTPRF, NME3, TMEM53, RPS27A, TRAPPC6B, MAPK12, SPPL2B, MACROD1,
TMEM14DP, NDUFA11, CXCL2, ZNF207, IGFBP4, ABHD17B, BRD3, RAB4A, ZP3, BNIP3L, HSF2BP, TMEM50A, FBF1, PEX19, LY6G5B, MAN2C1, TNRC18, TSPYL3, ARMCX6, SLC39A4, NDUFA13, CNP, BEST1, CXCL1, SS18L1,
DOCK6, CPSF1, EIF2B4, KRT8, MRPS12, PSMA2, PPIA, PTP4A1, S100PBP, POMT1, LAPTM4B, FAM3C, TMEM129, CASZ1, TMEM14B, DBN1, PPP1R16A, VAC14, ITFG2, CSNK2B, OIP5, ERGIC3, PDPK2P, PARD6A, APAF1,
PUM1, APMAP, ACAA2, HIPK3, NDFIP1, ZFHX4, SLC25A24, DDOST, SLC25A10, ABCA17P, CPD, HIPK1, ROR1, AFMID, TLE1, OCLN, DVL3, SRP9, NEDD8, MED24, ABHD14A, CPNE1, UBL5, TNFSF4, ITGA3,
SARNP, SLC23A2, CCDC33, ENAH, CYTH2, KLK6, ISYNA1, MPG, CHP1, ATP13A2, SPECC1, SLC25A38, QPCTL, FREM1, TUBB2A, GCLC, HDAC1, NFYA, TMEM14EP, ECE1, TGOLN2, MOB1A, PRICKLE1, CLN3, CTSD,
RPN2, NSUN5, PDPK1, TMEM70, FAM3A, ARL2, POLA2, TAX1BP3, TMEM205, ADORA2A, PPP2CA, ROMO1, COPE, ECI1, DGAT1, SLC25A11, NDUFAF3, TRNT1, TRIM52, SLC12A9, RABIF, DCUN1D4, TBC1D2, PCK2, PABPC3,
CDK5RAP3, FAM199X, SEC23B, HSD3B7, UQCC1, NSUN5P2, KLK5, DCXR, SNHG9, NECAP2, GPR108, ZNHIT1
